Phenotype: convergent extension involved in axis elongation
Species: Danio rerio
Database: ZFIN single-gene phenotypes, by affected structure or process
Description: The morphogenetic process in which an epithelium narrows along one axis and lengthens in a perpendicular axis contributing to the lengthening of the axis of an organism.
Identifier: GO:0060028
Parent terms: is a convergent extension; part of axis elongation
Child terms with annotated genes: convergent extension involved in somitogenesis (2)
Aspect: biological process

Genes whose perturbation gives this phenotype (43):
- wnt11f2 (wnt 11, family member 2): (disrupted) TU + MO2-wnt11f2 ZDB-PUB-080616-12; (disrupted) wnt11f2<tz216/tz216> ZDB-PUB-090716-22
- scrib (scribble planar cell polarity protein): (disrupted) scrib<rw468/rw468> ZDB-PUB-050419-6; (disrupted) WT + MO1-scrib ZDB-PUB-050419-6
- cdh2 (cadherin 2, type 1, N-cadherin (neuronal)): (disrupted) cdh2<tb8/tb8> ZDB-PUB-970210-12
- ndr2 (nodal-related 2): (disrupted) ndr2<tf219/tf219> ZDB-PUB-030304-16
- snai1b (snail family zinc finger 1b): (disrupted) WT + MO1-snai1b ZDB-PUB-071108-6
- eaf2 (ELL associated factor 2): (disrupted) AB + MO1-eaf2 ZDB-PUB-090424-17
- dact2 (dishevelled binding antagonist of beta catenin 2): (disrupted) WT + MO1-dact2 ZDB-PUB-041115-3
- prickle1a (prickle homolog 1a): (disrupted) WT + MO1-prickle1a ZDB-PUB-030728-18
- acvr1l (activin A receptor, type 1 like): (process quality) acvr1l<tm110b/tm110b> (TU) ZDB-PUB-970210-7
- cfl1 (cofilin 1): (decreased process quality) AB/TU + MO2-cfl1 ZDB-PUB-110110-17
- rhoab (ras homolog gene family, member Ab): (disrupted) WT + MO1-rhoab ZDB-PUB-050718-9; (disrupted) WT + MO2-rhoab ZDB-PUB-050718-9; (disrupted) WT + MO1-rhoab ZDB-PUB-070920-21; 1 more
- smad2 (SMAD family member 2): (decreased occurrence) WT + MO4-smad2 ZDB-PUB-171204-53
- dcn (decorin): (disrupted) WT + MO1-dcn ZDB-PUB-090217-33; (disrupted) WT + MO1-dcn + MO4-tp53 ZDB-PUB-090217-33; (disrupted) WT + MO2-dcn ZDB-PUB-090217-33
- rpl22l1 (ribosomal protein L22-like 1): (decreased occurrence) WT + MO2-rpl22l1 ZDB-PUB-171204-53
- gpc4 (glypican 4): (disrupted) gpc4<m818/m818> ZDB-PUB-090716-22; (disrupted) gpc4<m119/m119> ZDB-PUB-100330-5; (process quality) WT + MO2-gpc4 ZDB-PUB-150114-1; 1 more
- metap2b (methionyl aminopeptidase 2b): (disrupted) WT + MO1-metap2b ZDB-PUB-060921-27
- ankrd6b (ankyrin repeat domain 6b): (disrupted) WT + MO1-ankrd6b + MO2-ankrd6b ZDB-PUB-061020-33
- usp38 (ubiquitin specific peptidase 38): (decreased occurrence) AB/EKW + MO1-usp38 ZDB-PUB-191115-2
- tax1bp3 (Tax1 (human T-cell leukemia virus type I) binding protein 3): (disrupted) WT + MO1-tax1bp3 ZDB-PUB-070409-6
- prickle1b (prickle homolog 1b): (process quality) WT + MO1-prickle1b + MO2-prickle1b ZDB-PUB-100601-6
- vangl2 (VANGL planar cell polarity protein 2): (disrupted) vangl2<tk50f/tk50f> ZDB-PUB-970210-12; (disrupted) vangl2<rw75> ZDB-PUB-050419-6; (disrupted) vangl2<tk50f/tk50f> ZDB-PUB-060124-10; 6 more
- cdx4 (caudal type homeobox 4): (disrupted) cdx4<tv205c/tv205c> ZDB-PUB-970210-12; (disrupted) cdx4<tl240a/tl240a> ZDB-PUB-970210-12
- porcn (porcupine O-acyltransferase): (disrupted) TL + MO1-porcn + MO2-porcn ZDB-PUB-120227-12; (disrupted) TL + MO3-porcn ZDB-PUB-120227-12; (disrupted) TL + MO1-porcn ZDB-PUB-120227-12; 2 more
- bbs4 (Bardet-Biedl syndrome 4): (decreased occurrence) AB/EKW + MO4-bbs4 ZDB-PUB-191115-2; (disrupted) WT + MO1-bbs4 ZDB-PUB-071009-3
- cthrc1a (collagen triple helix repeat containing 1a): (disrupted) AB + MO1-cthrc1a ZDB-PUB-190512-8
- lurap1 (leucine rich adaptor protein 1): (decreased process quality) lurap1<sdu20/sdu20> ZDB-PUB-171109-4
- akap12b (A-kinase anchoring protein 12b): (disrupted) WIK/AB + MO2-akap12b ZDB-PUB-070629-13
- ryk (receptor like tyrosine kinase): (disrupted) WT + MO1-ryk ZDB-PUB-100730-13
- wnt5b (wingless-type MMTV integration site family, member 5b): (disrupted) wnt5b<te1c/te1c> ZDB-PUB-970210-12; (disrupted) wnt5b<ta98/ta98> ZDB-PUB-970210-12; (disrupted) WT + MO2-wnt5b ZDB-PUB-051101-8; 8 more
- ap2a1 (adaptor related protein complex 2 subunit alpha 1): (disrupted) AB + MO1-ap2a1 ZDB-PUB-210905-4
- bbs1 (Bardet-Biedl syndrome 1): (disrupted) WT + MO1-bbs1 ZDB-PUB-071009-3
- bmp2b (bone morphogenetic protein 2b): (process quality) bmp2b<ta72a/+> ZDB-PUB-970210-7
- pigp (phosphatidylinositol glycan anchor biosynthesis, class P): (process quality) WT + MO1-pigp ZDB-PUB-150114-1; (process quality) WT + MO2-pigp ZDB-PUB-150114-1; (process quality) WT + MO3-pigp ZDB-PUB-150114-1
- zeb2b (zinc finger E-box binding homeobox 2b): (disrupted) WT + MO1-zeb2b ZDB-PUB-080327-2; (disrupted) WT + MO2-zeb2b ZDB-PUB-080327-2
- ror2 (receptor tyrosine kinase-like orphan receptor 2): (process quality) AB + MO1-ror2 ZDB-PUB-180801-1
- tmem67 (transmembrane protein 67): (disrupted) WT + MO2-tmem67 ZDB-PUB-130222-10
- eaf1 (ELL associated factor 1): (disrupted) AB + MO1-eaf1 ZDB-PUB-090424-17
- yob: (disrupted) yob<ty44d/ty44d> ZDB-PUB-970210-33
- def6a (DEF6 guanine nucleotide exchange factor a): (disrupted) WT + MO2-def6a ZDB-PUB-111115-2
- igf2a (insulin like growth factor 2a): (delayed) AB/TU + MO2-igf2a + MO4-tp53 ZDB-PUB-090518-24; (delayed) AB/TU + MO1-igf2a ZDB-PUB-090518-24
- igf2b (insulin like growth factor 2b): (delayed) AB/TU + MO1-igf2b + MO2-igf2b ZDB-PUB-090518-24; (delayed) AB/TU + MO1-igf2b ZDB-PUB-090518-24; (delayed) AB/TU + MO2-igf2b ZDB-PUB-090518-24
- ppp1r12a (protein phosphatase 1, regulatory subunit 12A): (disrupted) WIK/AB + MO3-ppp1r12a ZDB-PUB-090616-51
- mkks (MKKS centrosomal shuttling protein): (disrupted) WT + MO1-mkks ZDB-PUB-071009-3

Further genes annotated to more specific terms (2):
nphp3, rgs3a
